# mitotic DNA replication checkpoint signaling

Organism: Homo sapiens
Source: Harmonizome dataset GO Biological Process Annotations 2023
Set type: biological process
Association: gene-biological process associations from curated gene annotations
Measurement: association by literature curation

A cell cycle checkpoint that acts during a mitotic cell cycle and prevents the initiation of mitosis until DNA replication is complete, thereby ensuring that progeny inherit a full complement of the genome. (Gene Ontology, GO_0033314)

Genes (10):
- CDC6 (cell division cycle 6)
- CLSPN (claspin)
- HUS1 (HUS1 checkpoint clamp component)
- HUS1B (HUS1 checkpoint clamp component B)
- NAE1 (NEDD8 activating enzyme E1 subunit 1)
- ORC1 (origin recognition complex subunit 1)
- RAD17 (RAD17 checkpoint clamp loader component)
- TICRR (TOPBP1 interacting checkpoint and replication regulator)
- TOPBP1 (DNA topoisomerase II binding protein 1)
- ZNF830 (zinc finger protein 830)

Link: http://amigo.geneontology.org/amigo/term/GO_0033314
